Organism: Homo sapiens
Source: TFLink, small- and large-scale evidence (part 1 of 2)

Targets (3775):
DEAF1, VLDLR, GALNT17, FAM199X, RNPEP, CMTM8, WSB1, CERS2, COMMD3, FAM20C, CHORDC1, CDC42SE1, H2BC17, OAZ3, CYYR1, FEV, DIDO1, PTCH1, LAMP1, FRMD4A, CPSF4, ANTKMT, COMTD1, ANKS3, CHD3,
PDZD2, BTBD7, FEZ1, ENAM, TRAF3, HSBP1L1, DCLK3, DMD, EI24, ARPC5, GREB1, EYA1, ZNF517, ADGRA3, LITAF, PALM2AKAP2, CACNA1C, MORN2, FAS, RND3, NXPH2, GTF2I, PRKAG1, CIMIP2B, TIGD6,
GASK1A, CDKN1B, KLF3, TBX5, MLLT3, RNF32, UBE2I, IFT46, GABRG2, EPS8L2, CIZ1, SACM1L, KCTD11, ARID1A, EEF2K, ARHGEF4, SPEG, TIMM44, BNC2, PAG1, PGAP3, SMIM8, SH3RF2, FOXL2NB, SOX6,
RNF19A, HSPG2, ARRB1, APMAP, RIC3, CYS1, GNAS, GATM, ACTR10, KANK3, CYREN, ATAD5, C4orf50, TYW2, ERLEC1, CTR9, CBFB, MAP3K6, TENT4A, PTBP3, UBE3A, ZCCHC2, CHRDL2, PRR4, HPGD,
TNFRSF12A, MOB1B, LCP2, CALN1, SIM2, ARRDC2, EHD3, PARP12, PUM1, TXNL1, SPIN1, EFCAB7, AP4M1, LAMA5, RNF24, SPA17, PPP5D1P, CCNI2, SPTB, EMX2, FOXRED1, SORBS3, PHTF1, ROR1, FSTL3,
BLZF1, GNAQ, WNT2B, ITGA3, CFAP144, ASXL3, SHOX, VMA22, VPS13D, ZFP14, MZT2B, CXADR, PLXNC1, TUBA1B, GSR, HTRA1, CA7, B3GLCT, ITPKC, GABRB3, FADS2, MAP1LC3B, YTHDC2, SLC9B2, CARTPT,
VRTN, RBFOX1, C21orf58, MEIS3, CMTM5, DNAJC6, RANBP1, PJA1, CTIF, PGP, SLC29A1, PTGER4, PCMTD2, CNN3, TDP1, OXR1, MBTD1, UBE2D3, PRAC1, KCNJ5, CUL3, CNKSR2, LYPD1, KCNH8, TBR1,
TBC1D16, YAF2, TRAFD1, FHL1, NFIB, MAML1, IBA57, SOX10, HNRNPAB, NAB1, SRCAP, ZMYM2, SAT1, NOP56, CDC42BPA, MLLT6, MPPED2, RECQL, ASAP3, ITGA1, CABLES1, SLC25A12, BMP8B, SKP2, ZDHHC3,
LZTR1, TMTC2, FAM241A, PLEKHA2, TOP2B, VAT1, ARL8B, WIPF3, DYNLRB2, APIP, DCAF17, SVIL, C3orf62, TACO1, DHRS13, ORMDL1, TRIP12, DDX1, FAM241B, ZNF532, ADCY5, POU3F2, SEMA3C, MADCAM1, DDHD1,
UBXN4, DCAF12, TFAP2E, CABCOCO1, LRRC32, ACAD10, SYNGR3, LMCD1, FGF20, CRHR1, GNPDA1, LRAT, POLR2H, ABCC11, TMEM59L, SLCO5A1, FZD5, SHROOM3, RFX4, CRB3, NDST3, IL18R1, PFKFB2, ZNF248, RBPJ,
DOCK10, AMER3, ADM2, PGPEP1, ZNF488, SPIDR, PCSK1, SMARCD2, BUD13, H4C1, GSK3B, ANTXR2, ST8SIA2, PLEC, MANBAL, BANF1, VAMP8, JARID2, CHST12, MTCH1, MKI67, STXBP4, INSM1, COL13A1, ZNG1A,
C19orf12, FKBP11, NSD2, EVX1, SSH2, POLD3, NALF2, SLC2A4RG, SLCO4A1, DLG3, SLC10A7, CRACR2A, NFIA, NOTUM, PIK3R3, ANK2, PERP, ARAP1, INCA1, OXCT1, CHST6, RRP1, WDR7, TDRD3, ETHE1,
ABHD13, CP, EXT1, MTMR2, WDR26, GGCX, STON1, FAAH, KLHDC1, AADACL3, GPR37, RANBP9, DUSP4, RPL22, GLT8D2, SCNN1A, ZNF707, NDUFAF4, PPEF1, PSEN2, HAUS2, PGBD5, TXNL4B, PLD5, ZIC4,
PPP2R5B, STAG2, TTC23, CACNA1H, TAS2R14, PLXNA4, PPP1R1A, KHDC1, EIF3B, H6PD, ASAH1, MISP3, SSH3, TSHR, PLSCR4, NEBL, ALKBH1, ZNF329, SATB1, GDNF, CHST15, CMYA5, SLC16A7, RCAN1, UBXN2B,
ALG5, ANKS6, CDHR3, CPLANE1, CRYZL1, DLG1, EIF2AK4, MTRR, PFN3, SLC9A8, ZNF71, EFNA3, SYNC, TTPAL, GDA, KCNG3, PGGHG, DDIT4L, SPIN2A, ABCD3, HAPSTR1, RALB, EXOG, ACAD8, FBXL7,
TFRC, FNBP1L, FRAT1, ORC6, AOPEP, TRPC1, CANX, EMG1, ESX1, DR1, GAREM1, RFK, SALL4, BCAP29, HTR1B, ZNF362, INHBB, PPP1R9A, CYTH1, VARS2, MYBBP1A, CD70, SIDT1, RASGEF1A, AP3B2,
CRYL1, AHCTF1, ELOVL7, FHOD1, FAM234B, POC1B, SLC16A1, ATP8B1, PAFAH2, GRSF1, CCDC124, PAX9, CITED2, TMBIM4, TRIM36, ABHD10, SRGAP3, CFAP97, ANKRD9, KDM3A, DCDC2, TICAM1, NBN, RBM25, MAK,
ROBO2, C6orf58, VWCE, SNX25, TFPI2, GRB14, LPAR3, PRKAG2, TCEANC, SHANK3, BDNF, PCBP1, CCDC148, SIRT1, TMEM178A, CTSZ, LSM5, RGS10, TSR1, SH2D5, SESTD1, BCL2, PTP4A2, ZBTB14, MAP6D1,
USPL1, AKIRIN1, TXNDC12, TBC1D5, ATP2A2, TMEM135, ADAMTS18, MYCL, CTDSPL2, HES6, JUP, FOXL3, FAM168A, DPYSL2, WDR43, EEPD1, RSPO2, RAP2B, PSMF1, HOXA2, BRF1, FGFR3, PPP4R3A, DNAAF9, ZEB2,
YTHDF1, PSIP1, ZNF335, TCL1A, THUMPD3, TIPE3, CTNND2, NTNG2, ACVR1C, GRIN2A, AFF2, APOLD1, HDLBP, ARPP21, SNX16, TEX9, KCNN2, NR2F2, YWHAQ, BCL9L, MITF, OGA, RWDD3, IPO5, CCDC88B,
CD8B2, RALA, PCOLCE, PIAS2, TBC1D32, DRAM2, ADAMTS14, HUS1, TRMT2A, DHX38, SKAP2, AGAP1, PRMT1, ERO1A, ATIC, VPS37C, TRIM25, ELAVL2, KIF26A, HNRNPF, HOXD1, GRAMD1B, MRPS6, ZNF554, CDC42BPG,
CDH4, PRICKLE1, CERK, GGA2, REEP1, TLE2, VAMP1, C8orf82, SBNO2, DENND2B, PANK3, HTR5A, RPN1, SCARB2, KCNE3, MARVELD3, SYNGR2, SLC36A4, C8orf88, TMED3, MYZAP, SPPL3, NOL4L, AP3S1, AKAP13,
RBMS1, MFGE8, EHD1, CNP, ZBTB35, USP48, MEIS2, NPY5R, DAB2, UNC93B1, AMZ2, OXGR1, C14orf93, ZNF496, E2F8, LMF1, PLEKHO1, SUN2, S1PR2, TMEM170B, NUP50, CRIP3, DTNA, SCYL1, COL23A1,
SEC14L2, DRGX, TSGA10, ITPR2, BHLHE41, FAM110B, F8, CPLX2, PTHLH, TLE3, ZNF76, AGAP3, PDP1, C4orf36, CHRD, TMEM74B, MAP2K7, SYN1, FOXC2, ZNF879, POLE3, MOSPD1, KRT15, GRIA3, NTAN1,
SIDT2, INTS12, VILL, DTYMK, TIAM2, ADAMTS16, BCOR, NIN, PIK3CB, TMEM88, FFAR4, ASTE1, UGP2, FAM161A, HP1BP3, NAALAD2, PURA, DNAJA4, GCM2, SEC14L1, CACNB1, PDGFRB, TBCCD1, BLACE, EED,
BMI1, SLC25A5, NDC1, MVB12B, LRRD1, ZNF316, BSG, NCKAP1, PLEKHF2, ANKLE1, ZNF407, TAF7, ECM2, ANKRD36, DXO, OLIG2, WIZ, PDE12, TM2D1, CAPRIN1, GPR156, CELF2, IMP4, PBX4, PHACTR4,
CCAR2, ARL6IP4, ANXA4, DNAAF8, LLGL2, RAVER2, REPS1, FOXK2, CCDC33, TENT4B, ATXN7L3, VDAC3, TCAF1, NEK11, SHISA3, VAV3, RRP8, MDFI, TRIM13, FAM131B, LHCGR, BBX, RAD52, FBXL17, CCNYL1,
CBL, ARL4C, PPP2R3B, ZNF467, PIPOX, LGALS8, GPRC5A, GSX1, MYADM, EPHB6, CUL2, LRRC8D, ZNF433, CSNK1G3, NR1D2, NPEPL1, NDUFAF8, MARCHF7, TTLL4, MAGEF1, RRAS2, SLC38A2, OGDH, CD177, BIRC5,
ARHGAP5, ARL2, CRTAP, BCAR1, PIBF1, GCFC2, KLHL12, TMC7, NFU1, UBN1, ZNF217, AURKAIP1, IMP3, PCDH20, ABCF2, CSNK1G1, GSTCD, FGFR2, ESPNL, TAF1D, MRPL9, MSH6, RNF6, ZDHHC1, TP53TG5,
MT1F, ZNF638, STX18, LIMD2, DCPH1, SVOP, FERMT1, RAC1, SMAD1, NDRG1, POP1, DAND5, SLC1A6, B4GALNT2, CHRM3, TLE6, SHE, SNRPF, BRME1, KBTBD4, ABCE1, F2RL1, COA1, USP19, DLGAP4,
TGFA, FOXD2, LMO4, HTR7, ERMP1, MYL12A, COMMD3-BMI1, MIDEAS, RFFL, TNIK, PSPH, HADHB, ZNF594, CAPN13, ELF4, FAM162B, TRAF6, ANKRD20A4P, FAM171B, MRS2, MEST, RNF157, PI16, PKN1, DTWD1,
IRX4, ARHGEF3, ATXN2, RICTOR, RPS3A, RPS6KL1, SYT12, SAXO5, THSD7B, MAPK3, POLR2J3, PEX16, GNAO1, SAAL1, MANSC1, ATG9B, CCN2, LONRF3, MAST4, TMEM243, GDAP2, GLUL, SOS2, SACK1F, ASXL1,
STRN, PTPRU, CDC25B, C1QBP, SLC5A3, WHRN, TBX21, AP3M2, PTH2, CAMK2G, SLC12A4, FAM227B, H3C1, OTUD4, ST18, WDHD1, KLHDC2, SPRED1, SLC38A1, NAE1, MYO18A, FCHO2, SLC32A1, MCM3AP, IKZF3,
QSER1, CNN1, DUOX1, TUBB2B, FZD8, SEMA4D, PRRT1, CLDN7, GLI3, KCNQ2, KCTD1, CFAP298, GPR27, OSBPL9, POLR3B, RS1, CDPF1, ELK3, CTNNB1, DLD, SRI, HMGA1, PPP4R3B, SLC4A4, HPSE,
ARHGEF28, PATJ, NEDD4L, ITGA2B, CNGA1, STAM2, RPS19, RANGAP1, TIMM22, HERC5, KIF12, PRPSAP1, LBR, VPS16, RHOH, RAPGEF2, DNMT3A, MTERF3, TRPM4, ADAMTS3, REEP3, SAV1, PIWIL3, GAD1, RAB11FIP2,
RPS28, DAB1, IRX6, WARS1, DHRS3, DLK2, UBE2Q2, BAG5, TXNDC17, NAAA, DGKK, ADAM8, NOLC1, METTL21A, CAMK4, FOS, PPP1R3F, KRCC1, SRR, SLITRK1, RBM34, MAP7, STN1, ROMO1, RP9,
PRXL2A, TSR3, HSF4, CBX3, GRIK3, DYM, NIPAL4, POU3F1, RPS15, NMRK1, SSBP1, ACSS3, RASSF8, CEP164, ECE1, TUT4, RNF144A, ITGB1, FAM107B, GGT7, STXBP5, CAMKK2, CDC42EP3, CCDC88A, MAGI1,
GNAT2, SLC35D2, BUD31, SMIM43, MARCHF8, CCDC134, PFN4, ITGA4, WDR47, NEMP2, RNF14, NOG, MBD6, PCNX1, HYOU1, EVA1C, PAPSS2, TMEM181, ARMCX4, CD3D, CSNK1A1, DCTN1, CUX2, FBLIM1, PDAP1,
DENND6A, EMD, PRDX1, RBM26, RAD51D, PATZ1, GZF1, MAGOHB, FAXC, B4GALNT1, TMEM106B, LEPROT, GJD2, ATXN3, CAMSAP2, TOMM40, FBXO10, RBM14, ITFG2, CAST, DCLRE1C, CIAO3, IGF2BP2, ZNF747, FGF12,
DENND10, PELI1, FAM228B, VPS37B, CBY3, RCN1, INAFM2, TRIP13, FGF9, CDC42, PIERCE2, ESYT3, PCTP, CNTNAP5, COX4I2, MMP11, SORBS2, CKAP4, PPAT, MOB4, DNAH2, COMMD6, TBC1D12, PTGDR, POLG,
TMPO, AMPD3, TNFSF11, RRAGD, ETV4, NTNG1, NEDD1, EPAS1, MAP3K8, ADAM19, POLA1, RGS9, TET2, PLEKHA3, MYL12B, KANSL3, ANKRD17, DRAM1, ENAH, BMP4, DIPK2A, CD72, TMEM54, RPL34, OTX1,
SLC61A1, NCOA2, HACL2, COQ4, ARAP3, NSD1, EPC1, CDKL3, ORAI2, EML2, CILP2, POLR2L, HTATIP2, GSTA4, PGRMC2, CNOT2, SNX5, PARK7, MMP2, YIPF3, HMGN1, TRIQK, RNF10, PRDM15, RPA3,
SMARCA4, TMEM132B, METTL9, DHRS12, PRELID3A, ZSCAN12, CXXC5, EIF5A, GRP, PFDN4, C12orf42, ARMH4, CDC37, SPTLC2, RASAL2, MBOAT2, ANO6, SYT14, HOXC6, SLC44A3, PRRT2, ADGRL2, ADCK2, NFASC, ARSJ,
RIPPLY2, PELO, RDH10, RNASEH2A, PSMG2, USP30, CACHD1, WDR25, GLYATL1, CLCN2, HENMT1, MRPL48, CCDC78, MCRIP2, PTPRN2, HDGF, PIANP, PPRC1, MBD2, ATP5MJ, RREB1, EIF4E1B, SPHK1, ATP1A1, BHLHE23,
DUSP16, SGCB, MAPK8, AHDC1, DEK, HSDL1, SP8, ATP1B1, SBF2, HEBP1, SDC2, LSM14B, TOM1L1, ZNF354B, TMEM94, SMIM10L2A, AASDH, HAS3, POLR3H, CARMIL1, VARS1, RASSF3, ACBD4, GPD1L, TSC22D4,
IRGQ, TRAF4, PAAT, TMEM62, MYO5A, SAXO6, STARD10, GAS2L3, SPRY2, ZNF701, SLIRP, RNF25, MDN1, FAM120B, RNF227, MCPH1, MSRB3, CYRIB, MECOM, TRAPPC2L, CDC20, ADGRF5, PPM1A, OSGIN2, POLR2I,
NUDT18, CHCHD10, BRAF, CLDN6, ROR2, SHC2, PCGF1, TP73, GAREM2, SLC25A40, ID1, PPP4R2, SIRPA, GALNS, FAM114A1, POLR3C, STIM1, AKT2, STAT6, FAM78B, CADM3, OTUD7B, FADD, CDH22, TNIP1,
LRRFIP2, NMT2, SYNDIG1L, GXYLT2, DNM1, MBNL3, NSMCE4A, TUT7, TMEM200A, PIGBOS1, NUTF2, MEGF10, ART5, ASB1, EGFL7, GRM5, DNAI4, ANP32A, RHBG, JAG1, MIB2, PAK4, MTRF1L, DRD1, CPA5,
SHD, PCBD2, ARHGAP28, STMN3, PRR16, TBC1D9, SYN2, DOK4, MISO1, FGFR1OP2, NDOR1, MYNN, TIMM29, PRPF40B, PRDM2, KCTD16, APBB2, XIAP, RPRD1B, EIF4EBP2, MEAF6, CRACD, MAN1A2, RHOQ, CALHM6,
NPY2R, IL1RAPL1, TNPO3, NXN, SCYL3, BOP1, TYW5, ANKRD27, PKD2, EHD2, AKIRIN2, PHF21B, PRKAA2, NOL6, TCF4, DIABLO, TARS3, FLT1, SPATA2, KPNB1, SIM1, TBX15, SCRIB, TACC2, SRPRA,
ASPH, ITPR3, TUB, SACK1B, SLC16A6, TSEN15, SUPT3H, CXCR4, C12orf56, WNT10A, TXNRD3, HOXB3, NDUFAF3, KCNH1, HOXA1, PTDSS1, EIF1, CEP78, SLC20A2, ILDR2, SYT17, LMTK3, ARRDC3, CAPN15, SLC44A1,
PFKP, CSNK1E, GATA5, ZNF589, KSR2, CIMIP6, AVEN, SNCAIP, VSNL1, HAPLN4, GNPTG, UBE2E2, MTIF2, SQSTM1, PLXNB1, SPG7, CALML4, NRN1, H2AC21, ZNF32, PNRC1, ZPBP2, USP7, ZFAND5, LOXL3,
PCDHAC2, ZBTB37, ATXN1, MAPRE3, ZNF486, ZNF629, SLC22A23, SLC2A6, SNRPA, RGS19, AFF3, DCTD, SMOC1, C1QTNF9B, SH2D4A, PTPN4, CCDC112, ADAMTS5, RFXAP, HCFC2, PEDS1, LRP10, UTP18, CHKB, ST8SIA5,
TPST1, ACAA1, GFM1, WASHC2C, C7orf25, GARNL3, KRTAP13-3, KLK12, DIAPH2, PPIC, SHISA8, MAP3K7, ACSS2, EMID1, GPM6B, SIAE, TFAP2A, EPHA6, MSX1, ACTR3, SZRD1, SETD1A, RGL2, HMGB1, ADNP,
TEFM, H1-2, BRINP3, TBX20, AIMP2, PPP3CC, ADPGK, LRRCC1, UBE2E1, DRD4, NABP1, PIAS4, ATE1, SEL1L2, MAIP1, HOXD10, EIF6, PCSK1N, PLPPR5, DDX19B, SPIN3, RB1, CDH11, LCK, ATP9A,
CTHRC1, SFXN4, MX1, GABRP, PRKCZ, TRADD, METAP2, TRPV3, H3-3A, ANKRD36C, MPST, CHAMP1, TXNL4A, SEMA3A, NBPF12, GAL3ST1, BAIAP3, GDPD5, EDEM1, ATAD2B, HELZ, ZYG11A, USP22, IL13RA1, SMYD2,
BRD9, ITPRID2, ZNF764, ARMCX2, TSHZ2, ATXN7L3B, FBXL18, NXPH1, CD55, RTN2, SAFB2, FLOT2, ACTG1, QRICH1, CAPN12, BRD8, BTBD3, MCF2L2, WIPF1, PHLDB2, RBPMS, SDF4, ZNF593, AXL, GMNN,
C19orf48P, CTU2, SENP2, PPP1R12A, SLC39A7, OPRL1, ALG9, ZC3HAV1L, RMP64, IDH1, SART1, TIMP4, MSI2, PRSS22, RPAP3, PLCH1, ID2, AJM1, CFLAR, SLC25A25, ADAMTS17, AVPR1B, RASGRP2, TRAPPC10, TCF3,
FUCA2, PYCR1, NLRP10, EIF4H, AGL, AREG, AACS, GNG4, SSPN, FMNL3, LRRC28, LRP6, SLC29A3, PVALB, NCOA1, PGM5, SMTN, APPBP2, UNC80, DBF4, PGAP4, GNAL, HR, MEX3A, CPEB1,
PEX3, SCNM1, ZFR2, PHYHD1, CDK13, BCAS4, CHMP3, CRIP2, PTGR3, TMEM255B, NXPH3, MGA, PCDH1, WSCD2, WNT11, FBXO33, MGME1, HOXB1, CYTH4, STIP1, TSC22D3, CBLB, OSBPL3, CEMIP, PLEKHA8,
C2CD2L, CHRNA9, ZNF280D, BLMH, GAK, MICAL1, NPY, CD6, COL1A2, FAM149A, NEU4, BDH1, LMO7, NR5A2, NDST1, VSTM2B, NSMAF, EPM2AIP1, PCDH9, HPS3, CLVS2, USP8, NSL1, PARP8, TMEM215,
PBRM1, DLEU7, TAGLN3, KSR1, FAM169A, SND1, ASMTL, ZBTB20, KBTBD2, MRPS18C, PKP4, BPHL, POU4F3, PDZRN3, CCDC82, ZNF524, CENPL, KALRN, LANCL2, PIK3C2A, CLN5, MMP23B, SMAD5, DDAH1, PCNT,
STK24, CCDC40, GNA12, GOLIM4, KNDC1, NOX4, RRAGA, LIG4, ASB3, BRD2, NDUFAF6, H2AC11, ZBTB10, TRERF1, ZNF787, GALR2, JSRP1, POP7, ALKAL1, PITPNC1, BHLHE40, PHC2, DAOA, MRPL36, SP3,
TRIM8, AAAS, PDK1, C11orf68, HAAO, ZNF529, GLRA1, GTF2H4, C8orf44, PPP3R1, VAMP4, COX15, RNF38, RPS8, GEN1, RBM17, TMBIM1, NYAP1, TEF, IRF2, SMC6, DENND4C, CLN3, SAMD11, NEDD8-MDP1,
MSL3, NAT16, ANK1, PRR12, FYN, IRS2, DNPEP, DCPS, ZNF507, LRIG1, DAGLA, SETBP1, DNAAF1, SCAMP5, GATA3, LACTB, TRNT1, GPATCH2L, SKAP1, SIL1, LYSMD1, MAF, HDAC9, GPC1, SLC35F3,
ZNF385D, INA, FOXN4, MGAT1, NFATC2, SOX11, PLAGL1, TDRD5, ZBED4, EIF4E2, PUDP, CADM1, GPX7, FIGN, ATAD3B, SAP30BP, ASL, NRXN1, KCNJ4, BAIAP2L2, FHL2, FBLN5, SNX1, HOXB2, CNR1,
HOXC9, MRPL58, HES4, PABPC1, DDX25, CCPG1, CHAC1, NEU2, HS6ST3, TMA16, APP, NPHP3, LARP6, RAB9A, SRRM3, CIRSR, ATP5F1D, SLC4A2, TGFB1I1, NPHS2, HHIP, LTBP3, DNAJC22, MKNK1, NDRG2,
INO80C, RNF43, KANSL1, TERF2, TNFAIP3, MMRN2, LRP2, PROSER2, PCDHGB7, TRIM41, TK2, WDR36, GLIPR2, DPY19L2, CACNA2D1, LASP1, UFD1, CDC123, RGS20, CASZ1, PRKAR1A, CPLX1, FBF1, NOCT, GALNT9,
NCR3LG1, AIFM2, NKAP, PUS10, FAM133B, TTLL12, ACADL, USP45, TC2N, MPHOSPH6, CREM, PTPN21, OLA1, REL, HERC2, CNNM3, EGLN2, PRTG, HSDL2, TIMP2, PCGF3, UPK3BL1, C1S, MAX, FOXD3,
ZNF277, DACT1, IGHD, RPL26L1, MPHOSPH10, NKAIN4, THEM6, PSMC3, UBQLN1, IQSEC1, SNRPD3, PGAP2, ANKRD16, SNX31, TIGD1, NRIP1, LRATD1, C17orf67, BICDL1, COQ8A, TNFRSF11B, BEND3, RUNX1T1, FAM131A, FBXO25,
SUSD1, TRMT1, METTL8, EPHB4, STK36, DPH7, TRIM2, FGF10, KDSR, ATXN7, S1PR5, SEC24A, WNT2, PPARG, MNX1, ZCCHC4, ARMH3, GMNC, MCMBP, EPN2, SNF8, SSC5D, ACP1, DOCK2, COL8A2,
B4GALT6, ERCC6L2, AHSA2P, METTL24, RAI1, CACNA1A, MID1IP1, GPRASP3, GPR108, MYT1L, ACTB, SLC4A3, MARF1, LONRF1, SLC25A26, NRGN, NT5C3B, NR3C1, JRKL, TENT2, ZNF446, NFE2L2, BRAP, ATF7IP, SUCNR1,
NACAD, TFDP2, TBL1X, BAG1, DPYSL5, TFDP1, ST3GAL2, ADRA1A, ATP8A2, TLX2, FANCE, DPF3, ZNF619, MTERF4, KCNC4, PIGX, RAB26, SERPING1, KCNJ10, LARP7, BCL7A, APLP2, PIGU, ZNF654, CMTM3,
DTX3, ST13, ST7, KCNC2, ASAH2B, RNF7, RGL1, FIZ1, HNRNPR, TEAD1, SAMD4B, SHF, SREBF2, CCDC122, NRP2, FKBP10, PDXDC1, IMPDH1, POLK, TESK2, PDE8A, SEPHS1, DDX3X, PAN3, SLTM,
PI4KB, INSR, SPIRE1, SYPL2, UBE2V2, MIEN1, SPART, SDK2, COL27A1, CDR2, CYP26C1, SLMAP, TMBIM6, MBP, PPM1N, MINAR1, ROBO3, LIN28A, TMEM132A, GMFB, SGK1, TRIM45, XYLB, HOXA4, ABL1,
AP1S3, GLIS3, HACD1, ITGB3BP, NR4A2, LRP1B, UST, ARHGEF1, LHFPL6, CDCA4, KIZ, COL26A1, CACNG8, TGFBR3, UBTF, PKMYT1, HOXA10, PCM1, HMCN2, POLR1C, ZIC5, TTI1, KLHL31, UTP14A, TRBJ2-5

Transcription factor: SALL3 (spalt like transcription factor 3)
